Organism: Mus musculus
Source: Gene Ontology annotations
Aspect: molecular function
Evidence codes: IEA electronic annotation; ISO sequence orthology; ISS sequence or structural similarity

Genes annotated directly (4):
- Fmo1: enables, IEA; ISS; ISO
- Fmo13: enables, IEA
- Fmo3: enables, IEA; ISS; ISO
- Gm4847 (predicted gene 4847): enables, IEA

GO term: trimethylamine monooxygenase activity
Catalysis of the reaction: N,N,N-trimethylamine + NADPH + H+ + O2 = N,N,N-trimethylamine N-oxide + NADP+ + H2O.
Identifier: GO:0034899
Parent terms: is a oxidoreductase activity, acting on paired donors, with incorporation or reduction of molecular oxygen, NAD(P)H as one donor, and incorporation of one atom of oxygen
